Gene set: chromatin remodeling (GO:0006338)
Species: Drosophila melanogaster
Database: FlyEnrichr library GO Biological Process 2018
Set type: genes annotated to a Gene Ontology biological process

Genes (72):
Top1 pho Mi-2 esc Fmr1 Su(var)205 Ada3 Hcf Chd1 Dp1 P32 Hel25E D12 Atac3 Polr2D polybromo Snr1 Nlp mor HmgD E(bx) Chd3 Act5C tara Sgf29
wds Hira Acf Su(var)3-9 Bap55 SuUR gpp dom CtBP Chrac-16 Atac2 Atac1 Gcn5 okr CG40228 Dsp1 Nup153 Ino80 Nap1 Ada2b Mapmodulin Arp5 Psc CG43902 Chrac-14
Invadolysin ash1 pont CG12659 Iswi kis ash2 Bap111 rept tna Mgtor Arp8 brm Su(var)2-HP2 Hers Caf1-55 tou HmgZ Ada2a Nph Nurf-38 NC2beta
